Activation of Ca-permeable Kainate Receptor
Homo sapiens, Harmonizome dataset Reactome Pathways 2014

Link: http://www.reactome.org/PathwayBrowser/#/R-HSA-451308
Set type: pathway

Genes (10):
NCALD, GRIK5, DLG1, DLG3, CALM1, GRIK3, GRIK1, GRIK2, DLG4, GRIK4
